Organism: Xenopus laevis
Source: Gene Ontology annotations
Aspect: biological process
Evidence codes: ISS sequence or structural similarity

Genes annotated directly (1):
- akt1.S (AKT serine/threonine kinase 1 S homeolog): acts upstream of or within, ISS

GO term: positive regulation of protein localization to cell surface
Any process that activates or increases the frequency, rate or extent of protein localization to the cell surface.
Identifier: GO:2000010
Synonyms: positive regulation of protein localisation at cell surface; positive regulation of protein localization at cell surface
Parent terms: is a positive regulation of protein localization; is a regulation of protein localization to cell surface
Regulates: positively regulates protein localization to cell surface
